Organism: Drosophila melanogaster
Source: Gene Ontology annotations
Aspect: biological process
Evidence codes: IMP mutant phenotype

Genes annotated directly (2):
- hid (head involution defective): involved in, IMP PMID:14729967
- p53 (p53): involved in, IMP PMID:14729967

GO term: positive regulation of cellular response to X-ray
Any process that activates or increases the frequency, rate or extent of cellular response to X-ray.
Identifier: GO:2000685
Synonyms: positive regulation of cellular response to X-ray radiation stimulus
Parent terms: is a positive regulation of cellular process; is a positive regulation of response to stimulus; is a regulation of cellular response to X-ray
Regulates: positively regulates cellular response to X-ray
